# Subacute thyroiditis

Organism: Homo sapiens
Source: DisGeNET, all sources
Class: Disease or Syndrome

Score below 0.1, mostly text-mined (13):
TSHR CRP GUSB HLA-B IL1RN RPS19 TG TNF TPO SMUG1 HAMP HT MIR155

UMLS: C0040149
